Gene set: PMC5678157-41598 2017 15347 MOESM7 ESM.xls-hiPSCs Vs HFs up-Unnamed 0
Species: Homo sapiens
Database: Enrichr library Rummagene signatures
Study: PMC5678157
Set type: gene sets mined from supplementary tables of open-access papers
Resource: https://rummagene.com/

Labelled up (290):
NUP62, BLM, XRCC1, KIFC1, SNRPF, TIMM13, POLR2B, CCNB2, SLC2A1, TPR, EHMT2, TIMM10B, NUDT21, ORC3, NUP214, SLC7A5, SNRPB, SF3B1, TCERG1, CKS1B, PLK1, XAB2, KIF22, KIF11, SRSF1,
KIF20A, LSM4, SNW1, POLD3, SF3B6, NUP88, AQR, POLA2, HNRNPCL4, RBM17, DDX5, NUP155, DHX8, RFC1, RRM2, LIG1, THOC3, SAMM50, RCC2, SLC4A7, TAF4, EXOSC10, U2AF1, U2SURP, PRPF38A,
SNRNP200, UBTF, NUP205, SART1, PNPT1, PNP, SRSF8, SRRM1, EFTUD2, TIMM9, POLR2L, H2AX, POLR2A, NUP153, SNRNP40, SIN3A, SNRPD2, SUPT5H, HSPD1, NUP43, LSM6, NPM1, TIMM10, SF3B2, PMPCB,
NUP37, SEH1L, SNRPE, MCCC2, HNRNPA2B1, TAF10, TOMM22, HNRNPU, NUP107, SNRPA1, LMNB1, HNRNPF, NUP50, METTL3, ISY1-RAB43, SNRPA, RBBP4, ALDH1B1, SMARCA5, CSTF1, PPIL1, PSIP1, SMC1A, HDAC2, CBX3,
SYNE2, BCAS2, HNRNPM, CTNNBL1, CBX5, XRCC5, GTF3C3, LSM7, CDCA8, MTREX, AAAS, FEN1, CCNB1, EIF4A3, SUPT16H, HNRNPA3, HNRNPL, CPSF7, EXOSC5, THOC1, IGF1R, POLR2H, XRCC6, SRSF4, POLR2C,
POLRMT, XPC, HNRNPA1L3, NUP133, SRSF10, PTBP1, GTF2E2, SF3B5, CPSF1, DDX23, HNRNPD, RFC2, RNMT, TFAM, ACO2, U2AF2, ACIN1, NUP210, SMN2, POLR2E, SLC3A2, MCM2, HNRNPC, SF3A2, RBM5,
FXN, SNRPB2, CLNS1A, CENPU, PARN, SNRPD1, KIF2C, PCM1, SLC12A7, CRNKL1, INCENP, POLR3A, SLC2A14, MCM7, MCM4, TIMM8A, SF3B3, POLB, HSPA9, PRPF6, RCC1, CPSF2, HMGA1, CSTF2, MAGOH,
HNRNPA1L2, NCBP1, SLC25A13, RPA2, HIBCH, SF3A1, POLR3D, WBP11, CNOT11, TCEA1, RPA1, POLR1C, TRA2A, EXOSC9, SMNDC1, DBT, POLD1, PRPF3, SNRPD3, RBM25, EXOSC4, NXF1, ACAT2, BANF1, ISY1,
HNRNPA1, ACAA2, FUS, PRPF8, MCM3, GTF3C2, PQBP1, HNRNPH1, KDM1A, XPO1, SF3A3, PRKDC, HNRNPCL2, DUT, PMPCA, HADH, STAG2, SLC7A3, ALDH6A1, NUP54, EXOSC7, NUP58, RANBP2, LSM3, RNASEH2A,
ORC2, SSRP1, SRSF3, EXOSC6, AKAP1, NME3, MPG, CPSF3, TIMM44, TIMM50, SRSF11, PHF5A, RAD21, SUGP1, TBP, AUH, SRSF9, JMJD1C, HNRNPCL1, GTF3C4, PRPF19, RFC4, PABPN1, HNRNPA0, DDX20,
RBMX, SLC2A3, SMN1, RAE1, TRA2B, NUP35, CTPS2, CCAR1, DDX42, SLC25A4, HNRNPK, CSTF3, PRIM2, SNRNP70, PAPOLA, MCM6, PRPF4, NUP93, CWC15, SNU13, LSM2, RPA3, TAF5, KIF23, CYC1,
HMGCS1, H2BC26, HNRNPR, RNPS1, PCNA, DHX9, DHX15, ALDH7A1, TOMM40, SLC25A5, POLR1E, POLR1D, SMC3, ALYREF, POLR1B
